SR-57227
Homo sapiens, Probes & Drugs

Targets (14):
- ALOX15 (arachidonate 15-lipoxygenase): biochemical pActivity 4.8
- CHRM1 (cholinergic receptor muscarinic 1): biochemical pActivity 4.75
- CYP1A2 (cytochrome P450 family 1 subfamily A member 2): biochemical pActivity 4.75
- CYP2D6 (cytochrome P450 family 2 subfamily D member 6 (gene/pseudogene)): biochemical pActivity 4.85
- HTR3A (5-hydroxytryptamine receptor 3A): agonist; biochemical pActivity 5.4
- HTR3B (5-hydroxytryptamine receptor 3B): biochemical pActivity 6.99
- HTR3C (5-hydroxytryptamine receptor 3C): biochemical pActivity 6.99
- HTR3D (5-hydroxytryptamine receptor 3D): biochemical pActivity 6.99
- HTR3E (5-hydroxytryptamine receptor 3E): biochemical pActivity 6.99
- KMT2A (lysine methyltransferase 2A): biochemical pActivity 4.4
- LEF: biochemical pActivity 4.9
- MEN1 (menin 1): biochemical pActivity 4.4
- NFKB1 (nuclear factor kappa B subunit 1): biochemical pActivity 5.7
- TSHR (thyroid stimulating hormone receptor): biochemical pActivity 4.4
